Cell type: Muscle cells, Heart
Species: Homo sapiens
Database: singleCellBase
Subtypes: Smooth muscle cells; Vascular smooth muscle cells
Papers: Single-Cell Transcriptomic Analysis of Cardiac Differentiation from Human PSCs Reveals HOPX-Dependent Cardiomyocyte Maturation | Cell atlas of the foetal Human heart and implications for autoimmune-mediated congenital heart block | The ACE2 expression in human heart indicates new potential mechanism of heart injury among patients infected with SARS-CoV-2 | Transcriptional and Cellular Diversity of the Human Heart | Single-Cell Transcriptomic Profiling of Vascular Smooth Muscle Cell Phenotype Modulation in Marfan Syndrome Aortic Aneurysm
Tissue: Heart

Markers, PMID 30290179 (2):
- MYH11 (myosin heavy chain 11)
- TAGLIN2

Markers, PMID 31589297 (5):
- ACTA2 (actin alpha 2, smooth muscle)
- COL1A1 (collagen type I alpha 1 chain)
- COL1A2 (collagen type I alpha 2 chain)
- RGS5 (regulator of G protein signaling 5)
- TAGLN (transgelin)

Markers, PMID 32227090 (2):
- CALD1 (caldesmon 1)
- MYH11 (myosin heavy chain 11)

Markers, PMID 32403949 (4):
CARMN, ITGA8, KCNAB1, MYH11

Markers, PMID 32698686 (3):
CARMN, CNN1, MYH11

Markers, PMID 32810435 (1):
MYH11
